pituitary adenoma
Rattus norvegicus, Rat Genome Database disease ontology annotations

A pituitary gland benign neoplasm that derives from glandular epithelial cells.

Identifier: DOID:3829
Synonyms: adenoma of the pituitary gland; pituitary adenomas; pituitary gland adenoma
Parent terms: is a pituitary gland benign neoplasm; is a adenoma
Child terms with annotated genes: pituitary adenoma 5 (3); pituitary adenoma 1 (1); pituitary adenoma 3 (1); functioning pituitary adenoma (19)
Evidence codes: IAGP association of genotype and phenotype; ISO sequence orthology

Genes annotated directly (7):
- Avpr1b (arginine vasopressin receptor 1B): ISO PMID:28692683
- Cdkn1b (cyclin-dependent kinase inhibitor 1B): IAGP PMID:12036912
- Cdkn1b<we>: IAGP PMID:12036912
- Gnas (GNAS complex locus): ISO from ClinVar PMID:11784876
- Grk2 (G protein-coupled receptor kinase 2): ISO PMID:24169548
- Lztr1 (leucine zipper like post translational regulator 1): ISO from ClinVar PMID:25741868
- Map2k2 (mitogen activated protein kinase kinase 2): ISO from ClinVar PMID:17366577

Further genes annotated to more specific terms (18):
Aip, Hpgd, Ptgs2, Cdh23, Usp8, Cdkn1a, Npy5r, Prl, Cebpd, Myc, Alk, Meis1, Bmp4, Men1, Gpr101, Nog, Gh1, Gnai2
